Gene set: TG(24:0/18:3(6Z,9Z,12Z)/18:3(6Z,9Z,12Z))
Species: Homo sapiens
Database: Harmonizome dataset HMDB Metabolites of Enzymes
Link: http://www.hmdb.ca/metabolites/HMDB47399
Set type: metabolite
Association: protein-metabolite associations by manual literature curation
Measurement: association by literature curation

Genes (34):
SLC27A1, MOGAT1, MOGAT3, CETP, CPT1B, PNLIP, PNLIPRP2, MTTP, PNPLA4, CES1, DGAT1, PNLIPRP1, APOC3, MOGAT2, LIPC, CPT1A, LIPA, PLB1, APOA1, LIPF, LIPE, CPT2, CEL, LPL, MGLL,
CD36, P4HB, PNPLA3, LIPG, APOB, APOA4, DGAT2, APOA5, APOE
